Smith-Kingsmore Syndrome
Rattus norvegicus, Rat Genome Database disease ontology annotations

A rare autosomal dominant syndromic intellectual disability syndrome characterized by macrocephaly, seizures, umbilical hernia, and facial dysmorphic features including frontal bossing, midface hypoplasia, small chin, hypertelorism with downslanting palpebral fissures, depressed nasal bridge, smooth philtrum, and thin upper lip.

Identifier: DOID:9004356
Synonyms: macrocephaly-intellectual disability-neurodevelopmental disorder-small thorax syndrome; macrocephaly, seizures, mental retardation, umbilical hernia, and facial dysmorphism; MINDS syndrome; OVERGROWTH SYNDROME; SKS
Parent terms: is a umbilical hernia; is a intellectual disability; is a visual epilepsy; is a syndrome; is a Craniofacial Abnormalities
Evidence codes: ISO sequence orthology

Genes annotated directly (4):
- Ccdc40 (coiled-coil domain 40 molecular ruler complex subunit): ISO from ClinVar PMID:25741868
- Mtor (mechanistic target of rapamycin kinase): ISO from OMIM; ISO from ClinVar PMID:17360675
- Pik3r1 (phosphoinositide-3-kinase regulatory subunit 1): ISO from ClinVar
- Pik3r2 (phosphoinositide-3-kinase regulatory subunit 2): ISO from ClinVar PMID:25741868
